# plasma membrane raft distribution

Organism: Bos taurus
Source: Gene Ontology annotations
Aspect: biological process
Evidence codes: IEA electronic annotation

The process that establishes the spatial arrangement of membrane rafts within a plasma membrane.

Genes annotated directly (1):
- PTPRC (protein tyrosine phosphatase receptor type C): involved in, IEA

Identifier: GO:0044855
Parent terms: is a membrane raft distribution; is a plasma membrane raft localization
